Organism: Homo sapiens
Source: Biocyc, Enrichment Map gene sets

Genes (15):
NME5, DTYMK, CMPK1, TK1, DCK, CMPK2, NME4, NME7, TK2, NME3, NME6, NME2, NME1, CDA, TYMS

Pathway: superpathway of pyrimidine deoxyribonucleoside salvage
Identifier: PWY-7200
